SOWAHC
Homo sapiens, miEAA, miRTarBase mature

microRNAs (64):
hsa-miR-103a-3p, hsa-miR-107, hsa-miR-1207-5p, hsa-miR-1236-3p, hsa-miR-1249-5p, hsa-miR-1253, hsa-miR-15a-5p, hsa-miR-15b-5p, hsa-miR-16-5p, hsa-miR-192-5p, hsa-miR-193b-3p, hsa-miR-195-5p, hsa-miR-204-5p, hsa-miR-21-5p, hsa-miR-211-5p, hsa-miR-2114-5p, hsa-miR-215-5p, hsa-miR-26a-1-3p, hsa-miR-26a-2-3p, hsa-miR-26b-5p, hsa-miR-29c-3p, hsa-miR-340-5p, hsa-miR-3529-3p, hsa-miR-3616-3p, hsa-miR-3919,
hsa-miR-3938, hsa-miR-424-5p, hsa-miR-4272, hsa-miR-4310, hsa-miR-4436b-3p, hsa-miR-4530, hsa-miR-4632-5p, hsa-miR-4676-5p, hsa-miR-4684-5p, hsa-miR-4685-5p, hsa-miR-4755-5p, hsa-miR-4761-5p, hsa-miR-4763-3p, hsa-miR-4795-5p, hsa-miR-497-5p, hsa-miR-5006-3p, hsa-miR-5197-3p, hsa-miR-552-3p, hsa-miR-5588-3p, hsa-miR-5680, hsa-miR-575, hsa-miR-623, hsa-miR-6515-3p, hsa-miR-6515-5p, hsa-miR-6721-5p,
hsa-miR-6731-3p, hsa-miR-6735-5p, hsa-miR-6797-5p, hsa-miR-6832-3p, hsa-miR-6837-5p, hsa-miR-6838-5p, hsa-miR-6858-3p, hsa-miR-6879-5p, hsa-miR-7157-5p, hsa-miR-7843-5p, hsa-miR-7847-3p, hsa-miR-93-5p, hsa-miR-942-5p, hsa-miR-9500
